GO term: hydroxymethylglutaryl-CoA lyase activity
Species: Mus musculus
Database: Gene Ontology annotations
Description: Catalysis of the reaction: (S)-3-hydroxy-3-methylglutaryl-CoA = acetoacetate + acetyl-CoA.
Identifier: GO:0004419
Parent terms: is a oxo-acid-lyase activity
Aspect: molecular function
Evidence codes: IBA biological aspect of ancestor; IEA electronic annotation; IMP mutant phenotype; ISO sequence orthology; ISS sequence or structural similarity

Genes annotated directly (2):
- Hmgcl (3-hydroxy-3-methylglutaryl-Coenzyme A lyase): enables, IMP PMID:36228350; IEA; ISS; IBA; 1 more
- Hmgcll1 (3-hydroxymethyl-3-methylglutaryl-Coenzyme A lyase-like 1): enables, IEA; ISS; IBA; ISO
